Organism: Caenorhabditis elegans
Source: Gene Ontology annotations
Aspect: biological process
Evidence codes: IBA biological aspect of ancestor; IEA electronic annotation; IGI genetic interaction; IMP mutant phenotype; ISS sequence or structural similarity

Genes annotated directly (12):
- slo-1 (BK channel;Calcium-activated potassium channel slo-1): involved in, IGI with hlh-1 PMID:16527307
- unc-89 (Muscle M-line assembly protein unc-89): involved in, IEA
- dyb-1 (Dystrobrevin-1): involved in, IGI with hlh-1 PMID:11243807
- stn-1 (Syntrophin-1): involved in, IGI with hlh-1 PMID:14499607
- unc-27 (Troponin I 2): involved in, IMP PMID:14747334
- unc-94 (Tropomodulin): involved in, IMP (occurs in body wall muscle cell) PMID:18984629
- sgn-1 (Sarcoglycan complex subunit protein): involved in, ISS
- sorb-1 (SH3 domain-containing protein;Sorbin and SH3 domain-containing protein 1 homolog): involved in, IMP PMID:28978740
- unc-45 (UNC-45/Cro1/She4 central domain-containing protein): involved in, IGI with chn-1 PMID:15294159; IMP PMID:15294159
- dys-1 (Dystrophin;Dystrophin-1): involved in, IGI with hlh-1 PMID:10996789
- mup-2 (Troponin T): involved in, IMP PMID:8601585; IBA; IEA
- dyc-1 (Dystrophin-like protein 1): involved in, IGI with hlh-1 PMID:18094057

Genes annotated directly: involved in, IBA (16):
aipl-1, hcp-2, igdb-1, igdb-2, myo-1, myo-2, myo-3, myo-5, myo-6, nmy-3, tnt-2, tnt-3, tnt-4, unc-22, unc-54, unc-78

GO term: sarcomere organization
The myofibril assembly process that results in the organization of muscle actomyosin into sarcomeres. The sarcomere is the repeating unit of a myofibril in a muscle cell, composed of an array of overlapping thick and thin filaments between two adjacent Z discs.
Identifier: GO:0045214
Synonyms: sarcomere alignment; sarcomere organisation
Parent terms: is a actomyosin structure organization; part of myofibril assembly
